# short-term synaptic potentiation

Organism: Sus scrofa
Source: Gene Ontology annotations
Aspect: biological process
Evidence codes: IEA electronic annotation

The process by which synaptic transmission, induced by the arrival of a spike (action potential) at a synapse, acts to increase the amount of neurotransmitter released in response to the arrival of subsequent spikes. This effect is seen when a train of closely space spikes arrives at a synapse with a low initial release probability. It occurs in a timeframe of tens to hundreds of milliseconds.

Genes annotated directly (1):
- CHRD (chordin): involved in, IEA

Identifier: GO:1990926
Synonyms: synaptic facilitation
Parent terms: is a regulation of synaptic plasticity
